ventral ectoderm (part 2 of 2)
Drosophila melanogaster, Alliance of Genome Resources curated wild-type expression

Ventral region of the trunk ectoderm, which gives rise to the ventral epidermis and the central nervous system (Stathopoulos and Newcomb, 2020).

Identifier: FBbt:00005558
Synonyms: neuroectoderm; neurogenic ectoderm
Parent terms: is a developing embryonic structure; part of trunk ectoderm
Child terms with annotated genes: ventral neuroectoderm (105)

Genes expressed here, continued:
- mtd: (embryonic stage 7, RNA in situ); (embryonic stage 8, RNA in situ)
- gkt: (embryonic stage 9, RNA in situ); (embryonic stage 7, RNA in situ); 2 more
- Pdcd4: (embryonic stage 8, RNA in situ); (embryonic stage 7, RNA in situ)
- mor: (embryonic stage 8, RNA in situ); (embryonic stage 7, RNA in situ)
- Sema5c: (embryonic stage 7, RNA in situ); (embryonic stage 10, RNA in situ); 2 more
- CG41099: (embryonic stage 8, RNA in situ); (embryonic stage 7, RNA in situ)
- CG12592: (embryonic stage 10, RNA in situ); (embryonic stage 8, RNA in situ); 2 more
- Hacd2: (embryonic stage 8, RNA in situ); (embryonic stage 7, RNA in situ)
- drl (derailed): (embryonic stage 8, RNA in situ); (embryonic stage 7, RNA in situ); 2 more
- ich: (embryonic stage 8, RNA in situ); (embryonic stage 7, RNA in situ)
- comm: (embryonic stage 10, RNA in situ); (embryonic stage 7, RNA in situ); 2 more
- brk: (embryonic stage 8, RNA in situ); (embryonic stage 9, RNA in situ); 2 more
- Shrm: (embryonic stage 8, RNA in situ); (embryonic stage 10, RNA in situ); 2 more
- pod1: (embryonic stage 8, RNA in situ); (embryonic stage 7, RNA in situ)
- Lrch: (embryonic stage 9, RNA in situ); (embryonic stage 10, RNA in situ)
- CG6791: (embryonic stage 9, RNA in situ); (embryonic stage 10, RNA in situ)
- Ptp61F: (embryonic stage 10, RNA in situ); (embryonic stage 9, RNA in situ)
- hth: (embryonic stage 10, RNA in situ); (embryonic stage 9, RNA in situ); 2 more
- CG12391 (uncharacterized protein): (embryonic stage 7, RNA in situ); (embryonic stage 8, RNA in situ)
- CycA: (embryonic stage 9, RNA in situ); (embryonic stage 10, RNA in situ)
- E(spl)mgamma-HLH: (embryonic stage 8, RNA in situ); (embryonic stage 7, RNA in situ); 2 more
- CG10479: (embryonic stage 7, RNA in situ); (embryonic stage 8, RNA in situ)
- Pitslre: (embryonic stage 7, RNA in situ); (embryonic stage 8, RNA in situ)
- Cp110: (embryonic stage 10, RNA in situ); (embryonic stage 9, RNA in situ)
- CG11164: (embryonic stage 10, RNA in situ); (embryonic stage 9, RNA in situ)
- Cdk7: (embryonic stage 8, RNA in situ); (embryonic stage 7, RNA in situ); 2 more
- HGTX: (embryonic stage 8, RNA in situ); (embryonic stage 7, RNA in situ); 2 more
- hd: (embryonic stage 8, RNA in situ); (embryonic stage 7, RNA in situ)
- Slbp: (embryonic stage 8, RNA in situ); (embryonic stage 7, RNA in situ)
- vap: (embryonic stage 7, RNA in situ); (embryonic stage 8, RNA in situ)
- jbug: (embryonic stage 7, RNA in situ); (embryonic stage 8, RNA in situ); 2 more
- Uba5: (embryonic stage 9, RNA in situ); (embryonic stage 10, RNA in situ)
- Lint-O: (embryonic stage 7, RNA in situ); (embryonic stage 8, RNA in situ); 2 more
- bsk: (embryonic stage 9, RNA in situ); (embryonic stage 10, RNA in situ)
- Abd-B: (embryonic stage 7, RNA in situ); (embryonic stage 9, RNA in situ); 2 more
- CtsF: (embryonic stage 10, RNA in situ); (embryonic stage 9, RNA in situ)
- Ccdc85 (Ccdc85): (embryonic stage 10, RNA in situ); (embryonic stage 9, RNA in situ); 2 more
- pont: (embryonic stage 8, RNA in situ); (embryonic stage 7, RNA in situ)
- CG8066: (embryonic stage 8, RNA in situ); (embryonic stage 10, RNA in situ); 2 more
- ctp: (embryonic stage 7, RNA in situ); (embryonic stage 8, RNA in situ)
- SRPK: (embryonic stage 8, RNA in situ); (embryonic stage 7, RNA in situ)
- Zw10: (embryonic stage 7, RNA in situ); (embryonic stage 8, RNA in situ)
- hry (hairy): (embryonic stage 10, RNA in situ); (embryonic stage 8, RNA in situ); 2 more
- kek5: (embryonic stage 7, RNA in situ); (embryonic stage 8, RNA in situ)
- slp1: (embryonic stage 7, RNA in situ); (embryonic stage 9, RNA in situ); 2 more
- RhoGAP71E: (embryonic stage 9, RNA in situ); (embryonic stage 8, RNA in situ); 2 more
- Svil: (embryonic stage 8, RNA in situ); (embryonic stage 7, RNA in situ)
- eIF2γ: (embryonic stage 7, RNA in situ); (embryonic stage 8, RNA in situ)
- gt: (embryonic stage 8, RNA in situ); (embryonic stage 7, RNA in situ)
- CG8478: (embryonic stage 8, RNA in situ); (embryonic stage 7, RNA in situ)
- Neu2 (Neuroectoderm-expressed 2): (embryonic stage 8, RNA in situ); (embryonic stage 7, RNA in situ)
- CG8668: (embryonic stage 8, RNA in situ); (embryonic stage 7, RNA in situ); 2 more
- Poc1: (embryonic stage 7, RNA in situ); (embryonic stage 8, RNA in situ)
- wntD: (embryonic stage 9, RNA in situ); (embryonic stage 10, RNA in situ)
- sick: (embryonic stage 9, RNA in situ); (embryonic stage 10, RNA in situ)
- mei-38: (embryonic stage 8, RNA in situ); (embryonic stage 7, RNA in situ)
- Ppa: (embryonic stage 8, RNA in situ); (embryonic stage 7, RNA in situ); 2 more
- XNP: (embryonic stage 8, RNA in situ); (embryonic stage 7, RNA in situ)
- CycB3: (embryonic stage 10, RNA in situ); (embryonic stage 9, RNA in situ); 2 more
- CG2812 (uncharacterized protein): (embryonic stage 9, RNA in situ); (embryonic stage 7, RNA in situ); 2 more
- Socs36E: (embryonic stage 10, RNA in situ); (embryonic stage 9, RNA in situ); 2 more
- Kr: (embryonic stage 7, RNA in situ); (embryonic stage 8, RNA in situ)
- MESR3: (embryonic stage 8, RNA in situ); (embryonic stage 7, RNA in situ)
- ImpL2: (embryonic stage 9, RNA in situ); (embryonic stage 8, RNA in situ); 2 more
- insv: (embryonic stage 10, RNA in situ); (embryonic stage 9, RNA in situ)
- CG13894: (embryonic stage 10, RNA in situ); (embryonic stage 9, RNA in situ)
- arm: (embryonic stage 11, immunohistochemistry) PMID:12163411
- CG11696: (embryonic stage 10, RNA in situ); (embryonic stage 7, RNA in situ); 2 more
- Sfmbt (Scm-related gene containing four mbt domains): (embryonic stage 7, RNA in situ); (embryonic stage 8, RNA in situ)
- CG16953: (embryonic stage 7, RNA in situ); (embryonic stage 8, RNA in situ)
- Sf3b2 (Splicing factor 3b subunit 2): (embryonic stage 8, RNA in situ); (embryonic stage 10, RNA in situ); 2 more
- stau: (embryonic stage 10, RNA in situ); (embryonic stage 9, RNA in situ)
- Dr: (embryonic stage 9, RNA in situ); (embryonic stage 10, RNA in situ); 2 more
- Etl1: (embryonic stage 8, RNA in situ); (embryonic stage 7, RNA in situ)
- kmr: (embryonic stage 9, RNA in situ); (embryonic stage 10, RNA in situ)
- mid: (embryonic stage 7, RNA in situ); (embryonic stage 8, RNA in situ)
- cic: (embryonic stage 10, RNA in situ); (embryonic stage 9, RNA in situ)
- rau: (embryonic stage 10, RNA in situ); (embryonic stage 8, RNA in situ); 2 more
- cutlet: (embryonic stage 8, RNA in situ); (embryonic stage 7, RNA in situ)
- apt: (embryonic stage 9, RNA in situ); (embryonic stage 10, RNA in situ); 2 more
- CG8654: (embryonic stage 9, RNA in situ); (embryonic stage 10, RNA in situ)
- Cpsf73: (embryonic stage 10, RNA in situ); (embryonic stage 9, RNA in situ); 2 more
- Traf4 (TNF-receptor-associated factor 4): (embryonic stage 10, RNA in situ); (embryonic stage 8, RNA in situ); 2 more
- CG8142: (embryonic stage 9, RNA in situ); (embryonic stage 10, RNA in situ)
- bwa: (embryonic stage 9, RNA in situ); (embryonic stage 10, RNA in situ)
- CG8034: (embryonic stage 9, RNA in situ); (embryonic stage 10, RNA in situ)
- Snr1: (embryonic stage 7, RNA in situ); (embryonic stage 8, RNA in situ)
- S: (embryonic stage 9, RNA in situ); (embryonic stage 8, RNA in situ); 2 more
- Bin1: (embryonic stage 7, RNA in situ); (embryonic stage 8, RNA in situ)
- Obp99a: (embryonic stage 9, RNA in situ); (embryonic stage 10, RNA in situ)
- e(y)3: (embryonic stage 7, RNA in situ); (embryonic stage 8, RNA in situ)
- cnn: (embryonic stage 9, RNA in situ); (embryonic stage 10, RNA in situ); 2 more
- p130CAS: (embryonic stage 7, RNA in situ); (embryonic stage 9, RNA in situ); 2 more
- l(3)04053: (embryonic stage 8, RNA in situ); (embryonic stage 7, RNA in situ)
- Ctr9: (embryonic stage 10, RNA in situ); (embryonic stage 7, RNA in situ); 2 more
- CBP: (embryonic stage 8, RNA in situ); (embryonic stage 7, RNA in situ)
- numb (numb): (embryonic stage 8, RNA in situ); (embryonic stage 7, RNA in situ)
- l(2)k01209: (embryonic stage 7, RNA in situ); (embryonic stage 8, RNA in situ)
- mago: (embryonic stage 10, RNA in situ); (embryonic stage 9, RNA in situ)
- CG4194: (embryonic stage 10, RNA in situ); (embryonic stage 9, RNA in situ)
- CG10939 (uncharacterized protein): (embryonic stage 8, RNA in situ); (embryonic stage 7, RNA in situ)
- rngo: (embryonic stage 8, RNA in situ); (embryonic stage 7, RNA in situ)
- Pbp49: (embryonic stage 8, RNA in situ); (embryonic stage 10, RNA in situ); 2 more
- Invadolysin: (embryonic stage 8, RNA in situ); (embryonic stage 7, RNA in situ); 2 more
- Taldo: (embryonic stage 12, immunohistochemistry) PMID:12459274
- gce: (embryonic stage 9, RNA in situ); (embryonic stage 10, RNA in situ)
- GAA1: (embryonic stage 10, RNA in situ); (embryonic stage 9, RNA in situ)
- cib: (embryonic stage 7, RNA in situ); (embryonic stage 8, RNA in situ)
- neur: (embryonic stage 8, RNA in situ); (embryonic stage 7, RNA in situ)
- Inx2: (embryonic stage 9, RNA in situ); (embryonic stage 10, RNA in situ)
- CG6398: (embryonic stage 8, RNA in situ); (embryonic stage 7, RNA in situ)
- trbl: (embryonic stage 8, RNA in situ); (embryonic stage 7, RNA in situ); 2 more
- sog (short gastrulation): (embryonic stage 7, RNA in situ) PMID:11731450; (embryonic stage 7, RNA in situ); 3 more
- tal-2A: (embryonic stage 8, RNA in situ); (embryonic stage 7, RNA in situ)
- CG3764: (embryonic stage 8, RNA in situ); (embryonic stage 9, RNA in situ); 2 more
- pnt: (embryonic stage 10, RNA in situ) PMID:10588875; (embryonic stage 7, RNA in situ); 5 more
- CG43394: (embryonic stage 9, RNA in situ); (embryonic stage 10, RNA in situ)
- Mkp3: (embryonic stage 7, RNA in situ); (embryonic stage 8, RNA in situ)
- rst: (embryonic stage 7, RNA in situ); (embryonic stage 9, RNA in situ); 2 more
- Trim9: (embryonic stage 7, RNA in situ); (embryonic stage 8, RNA in situ)
- RalGPS (Ral GEF with PH domain and SH3 binding motif): (embryonic stage 9, RNA in situ); (embryonic stage 8, RNA in situ); 2 more
- Ubx: (embryonic stage 10, RNA in situ); (embryonic stage 9, RNA in situ); 2 more
- Pdk1: (embryonic stage 7, RNA in situ); (embryonic stage 10, RNA in situ); 2 more
- shn: (embryonic stage 7, RNA in situ); (embryonic stage 8, RNA in situ); 2 more
- CG1622: (embryonic stage 7, RNA in situ); (embryonic stage 8, RNA in situ)
- CG42724: (embryonic stage 9, RNA in situ); (embryonic stage 10, RNA in situ); 2 more
- Wnt4: (embryonic stage 10, RNA in situ); (embryonic stage 9, RNA in situ); 2 more
- Mes2: (embryonic stage 7, RNA in situ); (embryonic stage 8, RNA in situ)
- CycE: (embryonic stage 8, RNA in situ); (embryonic stage 7, RNA in situ)
- inv: (embryonic stage 10, RNA in situ); (embryonic stage 7, RNA in situ); 2 more
- nvy: (embryonic stage 7, RNA in situ); (embryonic stage 8, RNA in situ)
- Lac: (embryonic stage 7, RNA in situ); (embryonic stage 9, RNA in situ); 2 more
- Esp: (embryonic stage 9, RNA in situ); (embryonic stage 7, RNA in situ); 2 more
- tna: (embryonic stage 7, RNA in situ); (embryonic stage 8, RNA in situ)
- Ptr: (embryonic stage 7, RNA in situ); (embryonic stage 9, RNA in situ); 2 more
- Tmhs: (embryonic stage 7, RNA in situ); (embryonic stage 8, RNA in situ)
- Antp (Antennapedia): (embryonic stage 7, RNA in situ); (embryonic stage 10, RNA in situ); 2 more
- mirr: (embryonic stage 8, RNA in situ); (embryonic stage 7, RNA in situ); 2 more
- oc: (embryonic stage 11, RNA in situ) PMID:11071757
- Sema1b: (embryonic stage 6, RNA in situ) PMID:10704872; (embryonic stage 7, RNA in situ) PMID:10704872; 1 more
- Nnf1a (Nnf1a): (embryonic stage 10, RNA in situ); (embryonic stage 9, RNA in situ)
- run: (embryonic stage 8, RNA in situ); (embryonic stage 10, RNA in situ); 2 more
- Piezo: (embryonic stage 9, RNA in situ); (embryonic stage 10, RNA in situ)
- CG42516: (embryonic stage 9, RNA in situ); (embryonic stage 10, RNA in situ); 2 more
- E(spl)m3-HLH: (embryonic stage 10, RNA in situ); (embryonic stage 9, RNA in situ)
- hang (hangover): (embryonic stage 9, RNA in situ); (embryonic stage 7, RNA in situ); 2 more
- yin: (embryonic stage 7, RNA in situ); (embryonic stage 8, RNA in situ)
- brwl: (embryonic stage 10, RNA in situ); (embryonic stage 8, RNA in situ); 2 more
- Set: (embryonic stage 8, RNA in situ); (embryonic stage 7, RNA in situ)
- scaf: (embryonic stage 14, RNA in situ) PMID:20530545; (embryonic stage 12, RNA in situ) PMID:20530545; 1 more
- NimC4: (embryonic stage 9, RNA in situ); (embryonic stage 7, RNA in situ); 2 more
- Elba2: (embryonic stage 7, RNA in situ); (embryonic stage 8, RNA in situ)
- fra: (embryonic stage 11, RNA in situ) PMID:17126316
- dnr1: (embryonic stage 10, RNA in situ); (embryonic stage 7, RNA in situ); 2 more
- san: (embryonic stage 8, RNA in situ); (embryonic stage 7, RNA in situ)
- Cat: (embryonic stage 8, RNA in situ); (embryonic stage 7, RNA in situ)
- brat: (embryonic stage 8, RNA in situ); (embryonic stage 7, RNA in situ)
- step: (embryonic stage 10, RNA in situ); (embryonic stage 9, RNA in situ)
- CG9663: (embryonic stage 8, RNA in situ); (embryonic stage 7, RNA in situ)
- vls: (embryonic stage 10, RNA in situ); (embryonic stage 8, RNA in situ); 2 more
- Sirup: (embryonic stage 8, RNA in situ); (embryonic stage 7, RNA in situ)
- CG2915 (uncharacterized protein): (embryonic stage 9, RNA in situ); (embryonic stage 10, RNA in situ); 2 more
- dpr17: (embryonic stage 7, RNA in situ); (embryonic stage 8, RNA in situ)
- chif: (embryonic stage 8, RNA in situ); (embryonic stage 7, RNA in situ)
- Atg18a: (embryonic stage 8, RNA in situ); (embryonic stage 7, RNA in situ)
- Toll-7: (embryonic stage 9, RNA in situ); (embryonic stage 10, RNA in situ)
- E2f1: (embryonic stage 8, RNA in situ); (embryonic stage 7, RNA in situ)
- lama: (embryonic stage 7, RNA in situ); (embryonic stage 8, RNA in situ); 2 more
- janA: (embryonic stage 9, RNA in situ); (embryonic stage 7, RNA in situ); 2 more
- Pvf3: (embryonic stage 9, RNA in situ); (embryonic stage 7, RNA in situ); 2 more
- Mid1: (embryonic stage 10, RNA in situ); (embryonic stage 9, RNA in situ)
- CenG1A (Centaurin gamma 1A): (embryonic stage 9, RNA in situ); (embryonic stage 10, RNA in situ)
- rl: (embryonic stage 10, immunohistochemistry) PMID:10457022
- CG15480: (embryonic stage 9, RNA in situ); (embryonic stage 7, RNA in situ); 2 more
- Cys: (embryonic stage 9, RNA in situ); (embryonic stage 7, RNA in situ); 2 more
- smal: (embryonic stage 7, RNA in situ); (embryonic stage 10, RNA in situ); 2 more
- danr: (embryonic stage 7, RNA in situ); (embryonic stage 8, RNA in situ)
- Mipp1: (embryonic stage 8, RNA in situ); (embryonic stage 7, RNA in situ)
- betaCOP (Coat Protein (coatomer) beta): (embryonic stage 10, RNA in situ); (embryonic stage 9, RNA in situ)
- CG13912: (embryonic stage 10, RNA in situ); (embryonic stage 7, RNA in situ); 2 more
- CG8001: (embryonic stage 8, RNA in situ); (embryonic stage 7, RNA in situ); 2 more
- 5-HT2A: (embryonic stage 10, RNA in situ); (embryonic stage 8, RNA in situ); 2 more
- CG31871: (embryonic stage 9, RNA in situ); (embryonic stage 10, RNA in situ); 2 more
- dap (dacapo): (embryonic stage 9, RNA in situ); (embryonic stage 8, RNA in situ); 2 more
- Alh: (embryonic stage 9, RNA in situ); (embryonic stage 10, RNA in situ); 2 more
- CG33158: (embryonic stage 8, RNA in situ); (embryonic stage 7, RNA in situ); 2 more
- nub: (embryonic stage 8, RNA in situ); (embryonic stage 7, RNA in situ)
- MsrA: (embryonic stage 7, RNA in situ); (embryonic stage 8, RNA in situ)
- ASPP: (embryonic stage 8, RNA in situ); (embryonic stage 7, RNA in situ); 2 more
- ncm: (embryonic stage 7, RNA in situ); (embryonic stage 8, RNA in situ)
- Taf13: (embryonic stage 7, RNA in situ); (embryonic stage 8, RNA in situ)
- EloA: (embryonic stage 10, RNA in situ); (embryonic stage 9, RNA in situ); 2 more
- srp: (embryonic stage 8, RNA in situ); (embryonic stage 7, RNA in situ)
- mAcon1: (embryonic stage 7, RNA in situ); (embryonic stage 8, RNA in situ)
- l(3)05822: (embryonic stage 9, RNA in situ); (embryonic stage 10, RNA in situ); 2 more
- Coop: (embryonic stage 8, RNA in situ); (embryonic stage 7, RNA in situ); 2 more
- Tom: (embryonic stage 6, RNA in situ) PMID:11044604; (embryonic stage 7, RNA in situ) PMID:11044604; 1 more
- en: (embryonic stage 11, immunohistochemistry) PMID:17126316; (embryonic stage 10, RNA in situ); 3 more
- PolD1: (embryonic stage 9, RNA in situ); (embryonic stage 10, RNA in situ)
- tal-3A: (embryonic stage 8, RNA in situ); (embryonic stage 7, RNA in situ)
- CG11755: (embryonic stage 9, RNA in situ); (embryonic stage 10, RNA in situ)
- Ephrin: (embryonic stage 13, immunohistochemistry) PMID:12183373
- 18w: (embryonic stage 8, RNA in situ); (embryonic stage 7, RNA in situ)
- Boh1 (Buddy of Hmr 1): (embryonic stage 9, RNA in situ); (embryonic stage 10, RNA in situ)
- nod: (embryonic stage 7, RNA in situ); (embryonic stage 8, RNA in situ)
- Prp16: (embryonic stage 8, RNA in situ); (embryonic stage 7, RNA in situ)
- CG9135: (embryonic stage 9, RNA in situ); (embryonic stage 10, RNA in situ)
- Delta: (embryonic stage 9, RNA in situ); (embryonic stage 10, RNA in situ); 2 more
- drongo: (embryonic stage 9, RNA in situ); (embryonic stage 7, RNA in situ); 2 more
- cnc: (embryonic stage 9, RNA in situ); (embryonic stage 8, RNA in situ); 2 more
- slmb: (embryonic stage 8, RNA in situ); (embryonic stage 7, RNA in situ)
- CycB: (embryonic stage 10, RNA in situ); (embryonic stage 9, RNA in situ)
- Meltrin: (embryonic stage 10, RNA in situ); (embryonic stage 8, RNA in situ); 2 more
- fd96Cb (forkhead domain 96Cb): (embryonic stage 7, RNA in situ); (embryonic stage 8, RNA in situ); 2 more
- pros: (embryonic stage 8, RNA in situ); (embryonic stage 7, RNA in situ)
- Set8: (embryonic stage 8, RNA in situ); (embryonic stage 7, RNA in situ)
- Pdss2: (embryonic stage 9, RNA in situ); (embryonic stage 10, RNA in situ)
- trn: (embryonic stage 7, RNA in situ); (embryonic stage 9, RNA in situ); 2 more
- lolal: (embryonic stage 8, RNA in situ); (embryonic stage 7, RNA in situ)
- Art4: (embryonic stage 9, RNA in situ); (embryonic stage 10, RNA in situ)
- emc: (embryonic stage 8, RNA in situ); (embryonic stage 7, RNA in situ)
- Syp: (embryonic stage 10, RNA in situ); (embryonic stage 9, RNA in situ)
- alien: (embryonic stage 7, RNA in situ); (embryonic stage 8, RNA in situ)
- upd1: (embryonic stage 9, RNA in situ) PMID:21965617
- Ibf2: (embryonic stage 7, RNA in situ); (embryonic stage 8, RNA in situ)
- Gli: (embryonic stage 10, RNA in situ); (embryonic stage 9, RNA in situ)
- Smg5: (embryonic stage 8, RNA in situ); (embryonic stage 7, RNA in situ)
- mRpS26 (mitochondrial ribosomal protein S26): (embryonic stage 8, RNA in situ); (embryonic stage 7, RNA in situ)
- Bap60 (Brahma associated protein 60kD): (embryonic stage 7, RNA in situ); (embryonic stage 8, RNA in situ)
- Atu: (embryonic stage 7, RNA in situ); (embryonic stage 8, RNA in situ)
- E(spl)mbeta-HLH: (embryonic stage 7, RNA in situ); (embryonic stage 8, RNA in situ); 2 more
- E(spl)mdelta-HLH (Enhancer of split mdelta, helix-loop-helix): (embryonic stage 9, RNA in situ); (embryonic stage 8, RNA in situ); 2 more
- CG10979: (embryonic stage 8, RNA in situ); (embryonic stage 7, RNA in situ)
- TTLL4B: (embryonic stage 8, RNA in situ); (embryonic stage 9, RNA in situ); 2 more
- aop: (embryonic stage 9, immunohistochemistry) PMID:10079364; (embryonic stage 10, immunohistochemistry) PMID:10079364; 5 more
- Letm1: (embryonic stage 9, RNA in situ); (embryonic stage 10, RNA in situ)
- exex: (embryonic stage 7, RNA in situ); (embryonic stage 8, RNA in situ)

Further genes annotated to more specific terms (60):
ac Adat1 alpha4GT1 alphaTub67C Asx betaTub56D Bili Calr CASK CdGAPr da Dark drd Dscam1 E(spl)m2-BFM E(spl)m4-BFM E(spl)malpha-BFM east elav ems ey Fas1 Fas2 Fer1HCH fl(2)d
Flacc gsb-n hh Imp insc jing lncRNA:CR46003 lola mam mars Mettl14 Mettl3 NetA nito nrm ph-p PyK pyr RapGAP1 raw rho robo1 sc sca stg
sv svp Syx1A ths unpg Vdup1 vnd woc Ythdc1 Ythdf
